Transcription factor: MYB61 (AT1G09540)
Species: Arabidopsis thaliana
Database: AGRIS AtRegNet

Confirmed direct targets, activated, PMID 22708996 (3):
AT2G45220 AT4G26220 KNAT7
